Gene list: leukemia, myeloid, acute
Species: Homo sapiens
Database: Harmonizome dataset GAD Gene-Disease Associations
Set type: disease
Association: gene-disease associations curated from genetic association studies
Measurement: genetic association by data aggregation from genome-wide association and other genetic association studies

Genes (48):
ABCB1 ABCC3 ABCG2 BIRC5 CCNH CDA CEBPA CYP3A5 DDR1 DNMT3A EPHX1 ERCC1 ERCC2 ERCC5 FAS FASLG FLT3 GSTM1 GSTP1 GSTT1 IDH1 IDH2 JAK1 JAK2 KIT
KMT2A MDM2 NAT1 NAT2 NF1 NPM1 NRAS NTRK1 PTPN11 RAD51 RASA1 RUNX1 SLC28A1 SOS1 SPI1 TERC TERT TP53 TYK2 VEGFA WT1 XPC XRCC3
